Relations of Homo sapiens CFLAR in curated interaction databases, through Pathway Commons

CFLAR interacts with AARSD1 (IntAct) [PMID 25036637]; ACE (IntAct) [PMID 24502978]; ACOT7 (IntAct) [PMID 24502978]; ACSBG1 (IntAct) [PMID 24502978]; AHSA1 (IntAct) [PMID 24502978]; ATAD2 (IntAct) [PMID 24502978]; ATG3 (BioGRID) [PMID 19838173]; BCL2L1 (BIND/BioGRID) [PMID 9326610, 10197438]; BIRC3 (BioGRID) [PMID 33469115]; CACYBP (IntAct) [PMID 25036637]; CASP10 (IntAct/BioGRID/HPRD) [PMID 9228018, 9289491, 9325248, 12887920, 21737330, 23541952 and 1 more]; CASP2 (HPRD) [PMID 9228018]; CASP3 (BIND/BioGRID/HPRD) [PMID 9208847, 9326610]; CASP6 (HPRD) [PMID 9228018]; CASP7 (HPRD) [PMID 9228018]; CASP8 (BIND/IntAct/DIP/BioGRID/HPRD) [PMID 9208847, 9228018, 9289491, 9325248, 9326610, 11741985 and 19 more]; CBLB (IntAct/BioGRID) [PMID 22884570]; CD247 (IntAct) [PMID 24502978]; CDC37 (IntAct) [PMID 17353931]; CTSD (BIND) [PMID 9326610]; CUL1 (BioGRID) [PMID 32313199]; DAXX (BIND/DIP/BioGRID/HPRD) [PMID 14637155]; DEDD (BioGRID/HPRD) [PMID 11741985, 11965497]; DEDD2 (BioGRID) [PMID 11741985, 11965497]; DHX9 (IntAct) [PMID 24502978].
CFLAR interacts with DNASE1L3 (IntAct) [PMID 24502978]; DNHD1 (IntAct) [PMID 24502978]; DOK2 (IntAct/BioGRID) [PMID 17353931]; DTX1 (BioGRID) [PMID 29374180]; EEF1G (IntAct) [PMID 24502978]; EIF3F (IntAct) [PMID 17353931]; EIF5A (IntAct) [PMID 24502978]; EPPK1 (IntAct) [PMID 17353931]; ERBB3 (BioGRID) [PMID 31443721]; EWSR1 (IntAct) [PMID 24502978]; FADD (BIND/IntAct/DIP/BioGRID/HPRD) [PMID 9208847, 9228018, 9326610, 12220669, 14637155, 17047155 and 7 more]; FAS (IntAct/BioGRID/HPRD) [PMID 9208847, 9325248, 21803845, 27321185]; FASLG (BioGRID) [PMID 21803845]; FBL (IntAct) [PMID 17353931]; FKBPL (IntAct) [PMID 25036637]; FSCN1 (IntAct) [PMID 17353931]; GMEB1 (BioGRID) [PMID 31046799]; GSN (BioGRID) [PMID 25246592]; H2AZ2 (IntAct) [PMID 24502978]; H4C1 (IntAct) [PMID 24502978]; H4C11 (IntAct) [PMID 24502978]; H4C12 (IntAct) [PMID 24502978]; H4C13 (IntAct) [PMID 24502978]; H4C14 (IntAct) [PMID 24502978]; H4C15 (IntAct) [PMID 24502978].
CFLAR interacts with H4C16 (IntAct) [PMID 24502978]; H4C2 (IntAct) [PMID 24502978]; H4C3 (IntAct) [PMID 24502978]; H4C4 (IntAct) [PMID 24502978]; H4C5 (IntAct) [PMID 24502978]; H4C6 (IntAct) [PMID 24502978]; H4C8 (IntAct) [PMID 24502978]; H4C9 (IntAct) [PMID 24502978]; HNRNPA3 (IntAct) [PMID 24502978]; HNRNPCL2 (IntAct) [PMID 24502978]; HNRNPH1 (IntAct) [PMID 24502978]; HNRNPL (IntAct) [PMID 17353931]; HNRNPU (IntAct) [PMID 24502978]; HSP90AA1 (BioGRID) [PMID 23256568]; IQANK1 (IntAct) [PMID 24502978]; ITCH (BioGRID) [PMID 18559494, 19090833, 19808964, 21474069, 30736843, 31443721 and 2 more]; LAMP1 (BioGRID) [PMID 29374180]; LRPPRC (IntAct) [PMID 24502978]; MACROH2A1 (IntAct) [PMID 24502978]; MAP2K1 (IntAct/HPRD) [PMID 17110930]; MAP2K4 (IntAct/HPRD) [PMID 17110930]; MAP2K7 (IntAct/HPRD) [PMID 17110930]; MAP3K14 (BioGRID) [PMID 11002417]; MAP3K5 (BioGRID) [PMID 29227477]; MEX3B (BioGRID) [PMID 33469115].
CFLAR interacts with MIB2 (BioGRID) [PMID 33469115]; MIF (IntAct) [PMID 17353931]; NAP1L1 (IntAct) [PMID 24502978]; NEURL3 (BioGRID) [PMID 33469115]; NFKB1 (HPRD) [PMID 13679070]; NLGN1 (IntAct) [PMID 24502978]; NOD1 (BioGRID) [PMID 10329646]; NOLC1 (IntAct) [PMID 24502978]; NPM1 (IntAct) [PMID 24502978]; NSUN5P2 (IntAct) [PMID 24502978]; NUDCD3 (IntAct) [PMID 25036637]; NUP205 (IntAct) [PMID 24502978]; PLIN5 (IntAct/BioGRID) [PMID 26186194, 28514442, 33961781]; PRKDC (IntAct) [PMID 24502978]; PRMT1 (BioGRID) [PMID 30736843]; PRMT5 (BioGRID) [PMID 30736843]; PSEN2 (HPRD) [PMID 9990034]; PSMD2 (IntAct) [PMID 25036637]; PTGES3L-AARSD1 (IntAct) [PMID 25036637]; PWP2 (IntAct) [PMID 24502978]; RAB1A (IntAct) [PMID 24502978]; RADIL (IntAct) [PMID 17353931]; RAF1 (IntAct/BioGRID) [PMID 10837247, 16537561, 21988832]; RALY (IntAct) [PMID 24502978]; RALYL (IntAct) [PMID 24502978].
CFLAR interacts with RBX1 (BioGRID) [PMID 32313199]; RIC1 (IntAct) [PMID 24502978]; RIPK1 (IntAct/BioGRID/HPRD) [PMID 10837247, 11002417, 17047155, 21737330, 26972597]; RIPK2 (BioGRID/HPRD) [PMID 9575181]; RLIM (BioGRID) [PMID 33469115]; RNF31 (BioGRID) [PMID 30361438]; RNF8 (BioGRID) [PMID 33469115]; RPS27A (IntAct) [PMID 24502978]; RPS29 (IntAct) [PMID 17353931]; SF3B1 (IntAct) [PMID 17353931]; SF3B3 (IntAct/BioGRID) [PMID 17353931, 24502978]; SKOR1 (IntAct) [PMID 24502978]; SKP1 (BioGRID) [PMID 32313199]; SKP2 (BioGRID) [PMID 32313199]; SLC25A5 (IntAct) [PMID 24502978]; SMAD3 (IntAct/BioGRID) [PMID 21988832]; SPATS1 (IntAct/BioGRID) [PMID 21988832]; STAMBPL1 (BioGRID) [PMID 31817770]; STUB1 (IntAct/BioGRID) [PMID 23256568, 25036637]; SUGT1 (IntAct) [PMID 25036637]; SUN2 (IntAct) [PMID 17353931]; TICAM1 (BioGRID) [PMID 21737330]; TMF1 (IntAct) [PMID 24502978]; TNFRSF10A (IntAct/BioGRID/HPRD) [PMID 9325248, 19343040, 19427028, 23142077, 27321185]; TNFRSF10B (BioGRID/HPRD) [PMID 9325248, 11940602, 19343040, 23142077, 32313199].
CFLAR interacts with TNFSF10 (IntAct/BioGRID) [PMID 19432816, 20097879, 21459798, 21525171, 21822306, 22266862 and 1 more]; TP53 (BioGRID) [PMID 18559494, 21474069]; TRAF1 (IntAct/BioGRID/HPRD) [PMID 9208847, 10837247, 25416956, 32296183]; TRAF2 (BioGRID/HPRD) [PMID 9208847, 10837247, 32313199]; TRAF3 (BioGRID) [PMID 10837247]; TRIM31 (BioGRID) [PMID 33469115]; TUFM (IntAct) [PMID 17353931]; USP15 (IntAct) [PMID 17353931]; USP20 (HPRD) [PMID 11965497]; USP40 (BioGRID) [PMID 31046799]; USP8 (BioGRID) [PMID 27321185, 31443721]; XRCC6 (BioGRID) [PMID 22322857]; YTHDC1 (BioGRID) [PMID 34048709]; ZBP1 (BioGRID) [PMID 36268590].
CFLAR is in a complex with BCL2L1 (CORUM) [PMID 9326610]; CASP8 (CORUM) [PMID 9326610, 18635548]; FADD (CORUM) [PMID 18635548]; FAS (CORUM) [PMID 18635548].